# Crohn's disease

Organism: Homo sapiens
Source: DISEASES (Jensen lab), experiments channel; confidence from 1 to 5

An intestinal disease that involves inflammation located in intestine.

Genes annotated directly: confidence 1, TIGA (342):
AAMP, ACHE, ACO2, ACSL6, ADAD1, ADAM30, AIF1, AKAP11, ANKMY1, ANKRD33B, ANKRD55, APOM, AQP12A, AQP12B, ARHGEF2, ARPC2, ATP6V1G2, ATP6V1G3, ATP9B, B3GNT2, BACH2, BAD, BAG6, BLTP1, BOLL,
BRD2, BRWD1, C10orf55, C11orf68, C17orf67, C1orf53, C5orf47, C6orf47, C7orf33, C8orf89, CACNA1S, CAMK2G, CAMTA1, CAPN10, CASTOR1, CATIP, CATSPERZ, CCDC8, CCDC85B, CCDC88B, CCNY, CD244, CD27, CD5, CD6,
CDH13, CEBPA, CELSR3, CEP76, CFL1, CISD1, COL7A1, CRB1, CREM, CSDC2, CSF2, CSF2RB, CSNK2B, CTSW, D2HGDH, DAP, DBN1, DCTN4, DDX20, DDX39B, DGKE, DGKH, DNAJC4, DNMT3A, DOP1A,
DRAP1, DUSP22, DUSP28, DUSP5, DYRK3, EDN3, EFEMP2, EIF2B4, ELF1, EP300, EPHB4, ERBB2, ERRFI1, ESRRA, F12, FCGR2A, FCGR3A, FCHSD2, FIBP, FKBP2, FOS, FOSL1, GAL3ST2, GHDC, GIPC2,
GON4L, GPANK1, GPBAR1, GPR137, GPR18, GPR183, GPR35, GRB7, GRK6, GSDMA, GSDMB, GTF3C2, HCRT, HIF3A, HLA-DMA, HLA-DMB, HLA-DOA, HLA-DOB, HLA-DPA1, HLA-DPB1, HLA-F, HLA-G, HSPA6, IFT27, IL10,
IL19, IL1R1, IL1R2, IL20, IL3, ING5, INKA2, IP6K2, IP6K3, IRF4, IRF8, ITLN1, ITLN2, ITPR3, JAZF1, KCND3, KCNH4, KCNK4, KHDC4, KIF1A, LEMD2, LIF, LITAF, LMAN2, LMBR1,
LPP, LRP3, LRRC3C, LST1, LTA, LTB, LTBR, LY6G5B, LY9, MAP3K8, MAPKAPK2, MCCD1, MICB, MIEN1, MLN, MMP9, MNX1, MOG, MPV17, MTMR3, MTPAP, MUS81, MXD3, NBN, NCF4,
NCKIPSD, NCR3, NDST2, NEU4, NFATC1, NFKBIL1, NOG, NOM1, NOTCH2, NSD1, NUDT22, ORMDL3, OSGIN2, OSM, OTUD3, OVOL1, P2RX3, P2RY2, PAM, PAPOLG, PARK7, PDCD1, PER3, PFKFB3, PFKFB4,
PFN3, PGAP3, PHF5A, PLA2G2E, PLA2G4A, PLAU, PLCB3, PLCL1, PLEKHG6, PNKD, PNMA8C, PNMT, POLR3H, PPM1G, PPP1R14B, PPP5C, PRDX5, PRELID1, PRG2, PRG3, PRKCD, PRR7, PRRC2A, PSMD3, PSMG1,
PSMG4, PTPRC, PTPRK, PVALB, PXDC1, RAB24, RAB5C, RAD50, RAD51B, RAP1A, RASGRP1, RBX1, REG4, REV3L, RFT1, RGS14, RIPK2, RIT1, RNF146, RNF186, RNFT1, RNPEPL1, RPS6KA4, RPS6KB1, RSPO3,
RTN4RL2, RTP5, RXFP4, SART1, SBSPON, SCNN1A, SFMBT1, SKAP2, SLC11A1, SLC12A9, SLC15A3, SLC22A23, SLC26A6, SLC2A13, SLC34A1, SLC35D1, SLC43A1, SLC43A3, SLC60A2, SLC7A10, SLCO6A1, SMNDC1, SNN, SNX17, SNX32,
SPATA31H1, SPRED2, SPRY4, SRRT, SSRP1, STARD3, STAT1, STAT4, SYT11, TAB1, TAB2, TAPBPL, TBC1D10A, TCAP, TCERG1L, TEF, TERF1, THEMIS, TIMM10, TMBIM1, TMCO4, TMED10, TMEM109, TMEM132A, TMEM17,
TMEM174, TMEM191C, TMEM89, TNF, TNFRSF1A, TNFRSF9, TNFSF11, TNFSF18, TOB2, TRAF3IP2, TRIB1, TRIM25, TRIP6, TRMT112, TSGA10IP, TUBD1, TXNDC11, UBAC2, UBE3D, UBLCP1, UCN2, UFSP1, UQCC2, UQCRC1, UST,
UTS2, VAMP1, VAMP3, VCL, VEGFB, VMP1, WBP4, WDR88, ZAN, ZFP36L1, ZFP57, ZNF365, ZNF512, ZNF513, ZNF831, ZPBP, ZPBP2

Genes annotated directly: confidence 2, TIGA (268):
AAGAB ABCA7 ADCY3 ADO AIRE AMIGO3 AP4B1 APEH APOBR ARFRP1 ARHGAP45 ASH1L ASIC2 ATG16L1 ATG5 ATP6V0A1 BABAM2 BANK1 BCAT2 BCL2L15 BSN BTNL2 C1GALT1C1L C1orf141 CA11
CAMSAP2 CARD9 CAVIN1 CCDC116 CCDC122 CCDC187 CCL1 CCL11 CCL13 CCL2 CCL7 CCL8 CCR6 CD40 CDC37 CDC42SE2 CDH22 CDKAL1 CENPO CEP43 CLEC16A CLK2 CLN3 CNN2 CPEB4
CUL2 CYLD DAGLA DBP DCLRE1B DENND1B DGKD DNAJC27 DNAJC28 DNLZ DNMT3L EGR2 EIF3CL EMSY ENOX1 ENTR1 ENTREP3 ERAP1 ERAP2 FADS1 FADS2 FADS3 FDPS FDX2 FEN1
FGF21 FNDC1 FNDC4 FOSL2 FUT1 FUT2 GALC GART GATD3 GBA1 GCKR GMEB2 GMPPB GNPDA1 GOT1 GPR25 GPR65 GPSM1 GPX4 HCN3 HINT1 HIPK1 HLA-B HLA-C HLA-DQA1
HLA-DQA2 HLA-DQB2 HLA-DRA HLA-DRB1 HLA-DRB5 HORMAD2 ICAM1 ICAM3 ICAM4 ICAM5 ICOSLG IFNAR1 IFNGR2 IFT172 IKZF1 IKZF3 IL10RB IL12B IL12RB2 IL15RA IL18R1 IL18RAP IL23R IL27 IL2RA
IL33R IL5 INAVA INPP5D INPP5E INSL6 IP6K1 IPMK IRF1 IRGM IZUMO1 JAK2 KEAP1 KIF21B KRTCAP2 KRTCAP3 KSR1 LACC1 LIME1 LNPEP LRRC32 LRRK2 LYRM7 MAGI3 MAMSTR
MRPL4 MST1 MTX1 MUC1 MYRF NCOA5 NDFIP1 NKD1 NKX2-3 NOD2 NOTCH1 NPIPB7 NRBP1 NTN5 NUPR1 OSMR PDE4A PDGFB PEX13 PHTF1 PKLR PLB1 PLEKHH2 PMPCA POLR2E
PPIF PPIL2 PRDM1 PRM1 PRM2 PRM3 PRXL2A PSMG2 PTPN2 PTPN22 PTRHD1 PUS10 PWP2 RAPGEF6 RASIP1 RAVER1 RBM17 RCL1 REL RICTOR RIMBP3C RMI2 RNASET2 RNF123 RPL18
RPL3 RPS6KA2 RSBN1 RSPH3 RTEL1 RUSC1 SACK1E SAG SANBR SBNO2 SCAMP3 SDF2L1 SEC16A SGF29 SH2D4B SLAIN2 SLC10A4 SLC12A5 SLC22A4 SLC22A5 SLC25A28 SLC2A4RG SLC9A4 SMAD3 SMIM3
SNAPC4 SNX20 SOCS1 SP110 SP140 SP140L SPACA4 SPHK2 SPMIP7 STAT3 STAT5A STAT5B STK11 STMN3 SULT1A1 SULT1A2 SYNGR1 TAGAP TBC1D1 TEC TEX48 THADA THBS3 TMEM258 TMEM50B
TNFRSF6B TNFSF15 TNFSF8 TNP2 TRAPPC10 TRIM46 TSBP1 TSPAN14 TTC33 TYK2 UBE2L3 YDJC ZBTB46 ZCCHC24 ZGLP1 ZGPAT ZMIZ1 ZNF300

Further genes annotated to more specific terms (1):
MAGI1

Identifier: DOID:8778
Synonyms: Crohn's disease of colon; Crohn's disease of large bowel; Crohn's enteritis; Crohn disease; Crohns disease; granulomatous colitis
Parent terms: is a inflammatory bowel disease
Child terms with annotated genes: ileocolitis (1)
